Organism: Homo sapiens
Source: ChEA3 tissue library, prostate
Content: genes co-expressed with the factor in samples of this tissue

Co-expressed genes (300):
RP4-620F22.3, MAP2K4P1, RP11-190A12.7, RP11-558F24.2, RXFP4, RP11-666A1.7, MPTX1, CHIAP1, HMGN1P5, RP5-908D6.1, RP5-1118D24.2, CD1A, RP5-1053E7.3, CYCSP51, RP11-404O13.4, RP5-892F13.2, RAD1P2, OR10J2P, NRBF2P3, DPPA2, RP4-604A21.1, RP11-272L13.2, RP11-540D14.8, CD1B, RP5-1065J22.2,
YTHDF2P1, MT2P1, CSF3R, RP11-451O13.1, RP1-228H13.2, BLACE, MNDA, PRAMEF1, RP11-430G17.1, S100A7A, AKR1B10P2, COX6CP13, MTX1LP, CTSS, GDPD2, PTAFR, RP11-347J14.4, HSPE1P25, RP11-569G9.7, FGR, RP11-403I13.10, S100A5, RPS3AP12, GAPDHP32, S100A9,
FCGR1CP, NTRK1, RP11-413E1.2, RPS13P2, VSIG8, HORMAD1, SMAP2, MRPL53P1, CD1C, TNFRSF1B, ABC13-48559800H2.1, CD1D, RP11-272L13.4, RP4-717I23.2, UTS2, DNAJB7, RP3-477M7.5, TTC24, TIPE2, RPL7AP15, VHLL, RPL39P6, KRT8P45, FCER1A, AQP10,
CD53, RP11-363H12.1, FABP2, CDC42SE1, RP11-82K18.2, TNFSF11, SPACA7, FTH1P22, PSMD8P1, TUBBP10, FCRL3, FCRL6, CLCA3P, SDHDP6, RP11-216N14.5, AIM2, THEMIS2, INKA2, FCRL1, RPL26P9, PADI4, CFAP45, TMEM221, GNAT2, LRRC71,
AC243756.1, SKOR2, SEC63P1, RP11-603J24.7, THEM5, NPM1P39, CTD-2547L16.3, FCGR1A, ZDHHC18, FNDC7, NADK, HSD3BP4, RP5-849H19.2, XXBAC-BPG111L9.8, S100A8, C2orf80, PADI6, SH2D2A, MINDY1, VRTN, DBIL5P2, RP4-789D17.4, CELF3, CTC-539A10.7, HMGN2P17,
MIOX, C2CD4D, CIMAP2, RP11-430H12.2, ANKRD55, RP11-231P20.5, PADI2, UBE2D3P3, AGO4, APOC1P1, RPL12P14, PRDM9, RP11-235D19.2, RP11-462B18.1, UBQLN4P1, CTBP2P8, CYP7A1, RP11-274B21.12, GARIN2, LLNLF-173C4.2, RP11-759F5.1, RP11-216N14.7, CDNF, UBE2L5, CD52,
CYCSP52, PRR27, KRT17P5, RP11-101O6.2, ANXA9, PIK3CD, MYBPC3, DAOA, IL6R, ELMOD1, TMCO2, FCRL2, AC242988.1, NR0B2, AL138479.3, RP11-334A14.2, FOXI3, SIGLEC16, KRT17P7, RP11-175P13.3, PGA3, RP1-125I3.4, RPEP3, LAPTM5, CXXC1P1,
RP11-182I10.2, SLC2A14, SNHG28, MADCAM1, RP11-475E11.2, TCL1A, POU5F1P4, MROH7-TTC4, KCNAB2, XKR8, HTR3B, RPS6KA1, RP11-1348G14.1, TERB2, RP11-182I10.1, DPYD, RP11-4K3__A.3, CFAP52, S100A3, RP4-728D4.3, C1orf162, TSEN15P2, C8B, TSACC, RP3-476K8.4,
AC009977.1, GBP5, RP11-492D6.3, FCGR1BP, OR7A5, PRDM14, PINLYP, KRT18P59, LLNLF-173C4.1, XCR1, GAPDHP33, LENEP, STK40, GAD2, CH17-472G23.1, KIF19, TRIM46, ATP1B4, DCST1, ODCP, AL365181.1, HSPD1P6, IMPG2, RP4-593M8.1, PYHIN1,
RP11-680E19.1, RP1-21O18.3, CYP21A1P, TMPRSS11BNL, CAGE1, H2BC20P, SLAMF8, RP11-606M12.1, RP11-597G23.1, CD5L, TCF24, NAP1L4P1, INHBE, ST8SIA6, RP11-531F16.3, CH17-385C13.2, RP11-454P7.3, ZIM3, CA14, PFN1P8, RIT1, CNGB3, CD160, PTPN22, LCK,
CIMIP5, CD2, DDX11L1, RP11-460I13.6, CH17-270A2.2, PTGES3P1, AL365202.1, BHMT, RPL5P4, RP11-108M9.5, FAM180A, AMPD2, HTR5A, MT1XP1, AC241377.1, TMPRSS12, S100A12, AL445183.1, RP5-1155K23.4, RP11-335E14.1, NOC2LP2, RP4-641G12.3, RAX2, OR6K1P, PLEKHO1,
TSPAN2, IGHVII-28-2, RP11-428G5.7, PAX4, AC005086.1, DENND4B, PNPLA1, OTUD6A, SLC2A3P2, TTBK1, PRDX3P2, KRT18P57, ITGA2B, PBXIP1, S100A4, GFAP, LYSMD1, TNFRSF8, RUNX3, ZNF736P9Y, RP4-803A2.2, AL360294.1, CTD-2021A8.3, DOCK8-AS1, TPRXL

Transcription factor: ETV3L (ETS variant transcription factor 3 like)
